Phenotype: Ataxia
Organism: Homo sapiens
Source: Human Phenotype Ontology gene annotations (part 4 of 4)
Ataxia refers to impaired coordination of voluntary muscle movement. Cerebellar ataxia refers to ataxia due to dysfunction of the cerebellum. This causes a variety of elementary neurological deficits including asynergy (lack of coordination between muscles, limbs and joints), dysmetria (lack of ability to judge distances that can lead to under- or overshoot in grasping movements), and dysdiadochokinesia (inability to perform rapid movements requiring antagonizing muscle groups to be switched on and off repeatedly).
Identifier: HP:0001251
Synonyms: Cerebellar ataxia
Parent terms: is a Abnormality of coordination
Child terms with annotated genes: Dysmetria (193); Gait ataxia (283); Limb ataxia (92); Progressive cerebellar ataxia (65); Dysdiadochokinesis (68); Truncal ataxia (88); Episodic ataxia (36); Nonprogressive cerebellar ataxia (10); Spastic ataxia (21); Cerebellar ataxia associated with quadrupedal gait (4); Dyssynergia (1); Optic ataxia (2)

Genes with this phenotype in their diseases, continued:
- NMNAT1: spondyloepiphyseal dysplasia, sensorineural hearing loss, impaired intellectual development, and leber congenital amaurosis (OMIM:619260, 3/4)
- FGF13: Genetic epilepsy with febrile seizure plus (ORPHA:36387, occasional)
- RFXAP: MHC class II deficiency 4 (OMIM:620817, 1/3)
- DNM1L: Autosomal dominant optic atrophy, classic form (ORPHA:98673, occasional)
- TPP1: autosomal recessive spinocerebellar ataxia 7 (OMIM:609270, 6/6); neuronal ceroid lipofuscinosis 2 (OMIM:204500)
- MEFV: Behçet disease (ORPHA:117, occasional)
- RNU5B-1: neurodevelopmental disorder with seizures and joint laxity (OMIM:621302, 1/6)
- NRAS: Langerhans cell histiocytosis (ORPHA:389, occasional)
- DPAGT1: DPAGT1-CDG (ORPHA:86309, very rare)
- IFT74: Bardet-Biedl syndrome (ORPHA:110, occasional); Isolated Joubert syndrome (ORPHA:475, very frequent)
- NDUFS8: Isolated complex I deficiency (ORPHA:2609, very frequent)
- SLC52A2: Brown-Vialetto-van Laere syndrome 2 (OMIM:614707)
- PDGFB: Meningioma (ORPHA:2495, occasional)
- LMNB1: Adult-onset autosomal dominant leukodystrophy (ORPHA:99027, very frequent)
- CPS1: carbamoyl phosphate synthetase I deficiency disease (OMIM:237300)
- ALG11: ALG11-CDG (ORPHA:280071, occasional)
- SQSTM1: neurodegeneration with ataxia, dystonia, and gaze palsy, childhood-onset (OMIM:617145, 20/20)
- TPRKB: Galloway-Mowat syndrome 5 (OMIM:617731, 1/2)
- PPP2R2B: Spinocerebellar ataxia type 12 (ORPHA:98762, frequent)
- TERC: dyskeratosis congenita, autosomal dominant 1 (OMIM:127550); Hoyeraal-Hreidarsson syndrome (ORPHA:3322, occasional)
- LAMA1: Ataxia-intellectual disability-oculomotor apraxia-cerebellar cysts syndrome (ORPHA:370022, very frequent)
- GABRB2: developmental and epileptic encephalopathy 92 (OMIM:617829); Non-specific early-onset epileptic encephalopathy (ORPHA:442835, occasional)
- BBS7: Bardet-Biedl syndrome (ORPHA:110, occasional)
- GBA1: Gaucher disease type 3 (ORPHA:77261, frequent); Gaucher disease type III (OMIM:231000)
- TREM2 (triggering receptor expressed on myeloid cells 2): Early-onset autosomal dominant Alzheimer disease (ORPHA:1020, occasional)
- PEX1: Infantile Refsum disease (ORPHA:772, frequent)
- NDUFS4: mitochondrial complex I deficiency, nuclear type 1 (OMIM:252010); Isolated complex I deficiency (ORPHA:2609, very frequent)
- UQCRQ: mitochondrial complex III deficiency nuclear type 4 (OMIM:615159, 20/20)
- POLR3H: 46,XX gonadal dysgenesis (ORPHA:243, very rare)
- TOE1: pontocerebellar hypoplasia type 7 (OMIM:614969, 2/5)
- MT-TL1: MERRF syndrome (OMIM:545000); MERRF (ORPHA:551, very frequent); MELAS (ORPHA:550, frequent); 2 more
- SCLT1: Bardet-Biedl syndrome (ORPHA:110, occasional)
- SCN9A: Genetic epilepsy with febrile seizure plus (ORPHA:36387, occasional)
- RPIA: ribose-5-P isomerase deficiency (OMIM:608611)
- ERCC5: xeroderma pigmentosum group G (OMIM:278780, occasional); Xeroderma pigmentosum (ORPHA:910, occasional); Xeroderma pigmentosum-Cockayne syndrome complex (ORPHA:220295, very frequent)
- BBS2 (Bardet-Biedl syndrome 2): Bardet-Biedl syndrome (ORPHA:110, occasional)
- CDK19: Non-specific early-onset epileptic encephalopathy (ORPHA:442835, occasional)
- PGM2L1: neurodevelopmental disorder with hypotonia, dysmorphic facies, and skin abnormalities (OMIM:620191, 2/4)
- LZTFL1: Bardet-Biedl syndrome (ORPHA:110, occasional)
- PLP1: Spastic paraplegia type 2 (ORPHA:99015, occasional); Pelizaeus-Merzbacher spectrum disorder (OMIM:312080, 7/7); Pelizaeus-Merzbacher disease, connatal form (ORPHA:280210, frequent); 2 more
- CTNNA2: cortical dysplasia, complex, with other brain malformations 9 (OMIM:618174, 2/3)
- TTC19 (tetratricopeptide repeat domain 19): mitochondrial complex III deficiency nuclear type 2 (OMIM:615157, 1/4)
- OFD1: Orofaciodigital syndrome type 1 (ORPHA:2750, frequent); Orofaciodigital syndrome type 6 (ORPHA:2754, frequent); Isolated Joubert syndrome (ORPHA:475, very frequent)
- CAPRIN1: neurodegeneration, childhood-onset, with cerebellar ataxia and cognitive decline (OMIM:620636, 1/1)
- MT-ND4: Leber hereditary optic neuropathy (ORPHA:104, occasional); Leber hereditary optic neuropathy (OMIM:535000); MELAS (ORPHA:550, frequent); 1 more
- VPS41: spinocerebellar ataxia, autosomal recessive 29 (OMIM:619389, 7/7)
- CTSD: neuronal ceroid lipofuscinosis 10 (OMIM:610127, 6/6)
- GLRA1: Hereditary hyperekplexia (ORPHA:3197, very frequent)
- FZR1: Non-specific early-onset epileptic encephalopathy (ORPHA:442835, occasional)
- SPTAN1: spastic paraplegia 91, autosomal dominant, with or without cerebellar ataxia (OMIM:620538, 14/28); DEVELOPMENTAL DELAY WITH OR WITHOUT EPILEPSY (OMIM:620540, 5/21)
- WARS1: neurodevelopmental disorder with microcephaly and speech delay, with or without brain abnormalities (OMIM:620317, 1/4)
- SCN3A: Non-specific early-onset epileptic encephalopathy (ORPHA:442835, occasional)
- SPR: dopa-responsive dystonia due to sepiapterin reductase deficiency (OMIM:612716, 1/2)
- SLC25A46: neuropathy, hereditary motor and sensory, type 6B (OMIM:616505, 3/6); Pontocerebellar hypoplasia type 1 (ORPHA:2254, very rare)
- MRE11: Ataxia-telangiectasia-like disorder (ORPHA:251347, very frequent); ataxia-telangiectasia-like disorder 1 (OMIM:604391, 2/2)
- RNU4-2: neurodevelopmental disorder with hypotonia, brain anomalies, distinctive facies, and absent language (OMIM:620851, 1/49)
- HIBCH: 3-hydroxyisobutyryl-CoA hydrolase deficiency (OMIM:250620, 1/1)
- EPB42: Hereditary spherocytosis (ORPHA:822, occasional)
- LETM1: Wolf-Hirschhorn syndrome (ORPHA:280, very frequent); neurodegeneration, childhood-onset, with multisystem involvement due to mitochondrial dysfunction (OMIM:620089, 7/9)
- DPYSL5: Ritscher-Schinzel syndrome 4 (OMIM:619435, 3/6)
- SIL1: Marinesco-Sjögren syndrome (ORPHA:559, very frequent); Marinesco-Sjogren syndrome (OMIM:248800, 29/29)
- DNAJC5: ceroid lipofuscinosis, neuronal, 4 (Kufs type) (OMIM:162350)
- PLA2G6: neurodegeneration with brain iron accumulation 2A (OMIM:256600, 4/6); PLA2G6-related neurodegeneration, infantile-onset (ORPHA:35069, frequent)
- ARL3 (ARF like GTPase 3): Joubert syndrome 35 (OMIM:618161, 4/4); Isolated Joubert syndrome (ORPHA:475, very frequent)
- ANOS1: hypogonadotropic hypogonadism 1 with or without anosmia (OMIM:308700); Kallmann syndrome (ORPHA:478, occasional)
- TUBA4A: spastic ataxia 11, autosomal dominant (OMIM:621226, 3/5)
- NDUFV2: Isolated complex I deficiency (ORPHA:2609, very frequent)
- ACADM: Medium chain acyl-CoA dehydrogenase deficiency (ORPHA:42, occasional)
- SMPD1: Chronic neurovisceral acid sphingomyelinase deficiency (ORPHA:618891, frequent); Chronic visceral acid sphingomyelinase deficiency (ORPHA:77293, very rare)
- MT-ND2: Leber hereditary optic neuropathy (ORPHA:104, occasional); Leber hereditary optic neuropathy (OMIM:535000); Isolated complex I deficiency (ORPHA:2609, very frequent); 1 more
- SDHAF1: Isolated succinate-CoQ reductase deficiency (ORPHA:3208, occasional)
- SORL1: Early-onset autosomal dominant Alzheimer disease (ORPHA:1020, occasional)
- OTUD6B: Early-onset seizures-distal limb anomalies-facial dysmorphism-global developmental delay syndrome (ORPHA:505237, occasional)
- VARS2: combined oxidative phosphorylation defect type 20 (OMIM:615917, 1/1)
- TCF20: developmental delay with variable intellectual impairment and behavioral abnormalities (OMIM:618430, 1/2)
- MARS1: trichothiodystrophy 9, nonphotosensitive (OMIM:619692, 1/1)
- THAP11: Spinocerebellar Ataxia 51 (OMIM:620947, 5/5)
- NKX2-1: brain-lung-thyroid syndrome (OMIM:610978, 1/1); Brain-lung-thyroid syndrome (ORPHA:209905, frequent)
- LONP1: CODAS syndrome (OMIM:600373, 1/7); Pyruvate dehydrogenase E1-alpha deficiency (ORPHA:79243, occasional)
- MLC1: Megalencephalic leukoencephalopathy with subcortical cysts (ORPHA:2478, frequent); megalencephalic leukoencephalopathy with subcortical cysts 1 (OMIM:604004)
- RTEL1: Hoyeraal-Hreidarsson syndrome (ORPHA:3322, occasional)
- MT-ND3: Isolated complex I deficiency (ORPHA:2609, very frequent); Mitochondrial DNA-associated Leigh syndrome (ORPHA:255210, frequent)
- NDUFAF2 (NADH:ubiquinone oxidoreductase complex assembly factor 2): Isolated complex I deficiency (ORPHA:2609, very frequent); mitochondrial complex I deficiency, nuclear type 10 (OMIM:618233, 1/1)
- SIGMAR1: Juvenile amyotrophic lateral sclerosis (ORPHA:300605, occasional)
- KIAA0586 (KIAA0586): Isolated Joubert syndrome (ORPHA:475, very frequent)
- KCNJ10: EAST syndrome (ORPHA:199343, very frequent); EAST syndrome (OMIM:612780, 5/5); Pendred syndrome (ORPHA:705, occasional)
- GFAP: Alexander disease (OMIM:203450, 1/1); Alexander disease type II (ORPHA:363722, frequent); Alexander disease type I (ORPHA:363717, occasional)
- C19orf12: neurodegeneration with brain iron accumulation 4 (OMIM:614298)
- AFG3L2: Early-onset spastic ataxia-myoclonic epilepsy-neuropathy syndrome (ORPHA:313772, frequent); optic atrophy 12 (OMIM:618977, 1/24); spastic ataxia 5 (OMIM:614487, 2/2)
- GALT: Classic galactosemia (ORPHA:79239, occasional)
- TCN2: transcobalamin II deficiency (OMIM:275350)
- NAXD: NAD(P)HX dehydratase deficiency (ORPHA:555402, occasional); NAD(P)HX dehydratase deficiency (OMIM:618321, 1/6)
- DNM1: Non-specific early-onset epileptic encephalopathy (ORPHA:442835, occasional)
- RPGRIP1L: Joubert syndrome with renal defect (ORPHA:220497, very frequent); Joubert syndrome with hepatic defect (ORPHA:1454, very frequent); COACH Syndrome 3 (OMIM:619113, 2/2); 1 more
- CD4: Whipple disease (ORPHA:3452, occasional)
- TK2: Autosomal recessive progressive external ophthalmoplegia (ORPHA:254886, occasional)
- KIF1B: neuroblastoma, susceptibility to, 1 (OMIM:256700)
- PSAP: Atypical Gaucher disease due to saposin C deficiency (ORPHA:309252, occasional)
- IMPDH2: Autosomal dominant dopa-responsive dystonia (ORPHA:98808, frequent)
- ZSWIM6: neurodevelopmental disorder with movement abnormalities, abnormal gait, and autistic features (OMIM:617865, 5/7)
- PI4KA: Gastrointestinal Defects and Immunodeficiency Syndrome 2 (OMIM:619708, 2/5)
- ATP5F1D: Isolated ATP synthase deficiency (ORPHA:254913, frequent)
- MT-TP: MERRF syndrome (OMIM:545000); MERRF (ORPHA:551, very frequent)
- NOTCH3: autosomal recessive cerebral arteriopathy with subcortical infarcts and leukoencephalopathy 1 (OMIM:621295, 7/15)
- SRD5A3: SRD5A3-CDG (ORPHA:324737, frequent)
- SYT14: Autosomal recessive cerebellar ataxia-psychomotor delay syndrome (ORPHA:284271, very frequent); autosomal recessive spinocerebellar ataxia 11 (OMIM:614229, 2/2)
- FOXI1 (forkhead box I1): Pendred syndrome (ORPHA:705, occasional)
- TOMM40: Early-onset autosomal dominant Alzheimer disease (ORPHA:1020, occasional)
- BBS10 (Bardet-Biedl syndrome 10): Bardet-Biedl syndrome (ORPHA:110, occasional)
- SMO: Meningioma (ORPHA:2495, occasional)
- ADGRV1: Genetic epilepsy with febrile seizure plus (ORPHA:36387, occasional)
- GLB1: GM1 gangliosidosis type 2 (OMIM:230600); GM1 gangliosidosis type 3 (OMIM:230650, 1/3); mucopolysaccharidosis type 4B (OMIM:253010, 2/9)
- CA8: cerebellar ataxia, intellectual disability, and dysequilibrium syndrome 3 (OMIM:613227, 4/4); Dysequilibrium syndrome (ORPHA:1766, very frequent)
- MKKS: Bardet-Biedl syndrome (ORPHA:110, occasional)
- TRAK1: Non-specific early-onset epileptic encephalopathy (ORPHA:442835, occasional)
- SNORD118: Leukoencephalopathy with calcifications and cysts (ORPHA:542310, frequent); leukoencephalopathy with calcifications and cysts (OMIM:614561, 5/40)
- COL18A1 (collagen type XVIII alpha 1 chain): Knobloch syndrome 1 (OMIM:267750, 1/1)
- CAMK2B: intellectual developmental disorder, autosomal dominant 54 (OMIM:617799, 1/10)
- INS: Isolated permanent neonatal diabetes mellitus (ORPHA:99885, occasional)
- PAFAH1B1: Miller-Dieker syndrome (ORPHA:531, occasional)
- EEF1A2: autosomal dominant intellectual developmental disorder 38 (OMIM:616393, 1/2); Non-specific early-onset epileptic encephalopathy (ORPHA:442835, occasional)
- TRIM32: Bardet-Biedl syndrome (ORPHA:110, occasional)
- SLC7A6OS: epilepsy, progressive myoclonic, 12 (OMIM:619191, 6/6)
- RRP12: Idiopathic Basal Ganglia Calcification 11 (OMIM:621452, 1/5)
- XPA (XPA, DNA damage recognition and repair factor): Xeroderma pigmentosum (ORPHA:910, occasional); xeroderma pigmentosum group A (OMIM:278700)
- TUBB4A: leukodystrophy, hypomyelinating, 6 (OMIM:612438, 8/11)
- NCF1: Williams syndrome (ORPHA:904, very frequent)
- GABBR2: Non-specific early-onset epileptic encephalopathy (ORPHA:442835, occasional); developmental and epileptic encephalopathy, 59 (OMIM:617904, 1/2)
- DHX9 (DExH-box helicase 9): intellectual developmental disorder, autosomal dominant 75 (OMIM:620988, 2/14)
- TOGARAM1: Isolated Joubert syndrome (ORPHA:475, very frequent)
- COG4: COG4-CDG (ORPHA:263501, frequent); COG4-congenital disorder of glycosylation (OMIM:613489)
- PEX3: Infantile Refsum disease (ORPHA:772, frequent)
- FLRT3: Kallmann syndrome (ORPHA:478, occasional)
- AQP4: Megalencephalic leukoencephalopathy with subcortical cysts (ORPHA:2478, frequent)
- GALC: Late-infantile/juvenile Krabbe disease (ORPHA:206443, occasional); Adult Krabbe disease (ORPHA:206448, frequent)
- AGTPBP1 (ATP/GTP binding carboxypeptidase 1): neurodegeneration, childhood-onset, with cerebellar atrophy (OMIM:618276, 5/5); Pontocerebellar hypoplasia type 1 (ORPHA:2254, very rare)
- ATAD3A: Harel-Yoon syndrome (OMIM:617183)
- NUP54: dystonia 37, early-onset, with striatal lesions (OMIM:620427, 3/3); Familial infantile bilateral striatal necrosis (ORPHA:225154, frequent)
- SUCLA2 (succinate-CoA ligase ADP-forming subunit beta): Mitochondrial DNA depletion syndrome, encephalomyopathic form with methylmalonic aciduria (ORPHA:1933, very frequent)
- TMEM218: Isolated Joubert syndrome (ORPHA:475, very frequent)
- MT-TL2: Alternating hemiplegia of childhood (ORPHA:2131, frequent)
- TMEM63B: developmental and epileptic encephalopathy 118 (OMIM:621250, 1/1)
- FBXW7: developmental delay, hypotonia, and impaired language (OMIM:620012, 2/35)
- PRNP: kuru (OMIM:245300); fatal familial insomnia (OMIM:600072, 13/15); Fatal familial insomnia (ORPHA:466, frequent)
- POLR3A: Wiedemann-Rautenstrauch syndrome (ORPHA:3455, occasional); leukodystrophy, hypomyelinating, 7, with or without oligodontia and/or hypogonadotropic hypogonadism (OMIM:607694); Hypomyelination-hypogonadotropic hypogonadism-hypodontia syndrome (ORPHA:88637, very frequent); 1 more
- KCNMA1: Liang-Wang syndrome (OMIM:618729, 3/9)
- FXN: Friedreich ataxia 1 (OMIM:229300); Friedreich ataxia 2 (OMIM:601992)
- FTL: neuroferritinopathy (OMIM:606159)
- CDC42: Takenouchi-Kosaki syndrome (OMIM:616737, 1/2)
- CLIP2: Williams syndrome (ORPHA:904, very frequent)
- PNP: Purine nucleoside phosphorylase deficiency (ORPHA:760, occasional); purine nucleoside phosphorylase deficiency (OMIM:613179, 1/1)
- SLC9A1: Lichtenstein-Knorr syndrome (OMIM:616291, 3/3)
- TSFM: fatal mitochondrial disease due to combined oxidative phosphorylation defect type 3 (OMIM:610505)
- SOD1: spastic tetraplegia and axial hypotonia, progressive (OMIM:618598, 1/1)
- CPLX1: Myoclonic epilepsy of infancy (ORPHA:86909, occasional); Wolf-Hirschhorn syndrome (ORPHA:280, very frequent)
- SLC25A4 (solute carrier family 25 member 4): Autosomal dominant progressive external ophthalmoplegia (ORPHA:254892, occasional)
- STN1: cerebroretinal microangiopathy with calcifications and cysts 2 (OMIM:617341, 1/2)
- OGDH (oxoglutarate dehydrogenase): Oxoglutaric aciduria (ORPHA:31, very frequent)
- HEXB (hexosaminidase subunit beta): Sandhoff disease (OMIM:268800); Sandhoff disease, juvenile form (ORPHA:309162, very frequent)
- HLCS: Holocarboxylase synthetase deficiency (ORPHA:79242, occasional)
- NIPA1: 15q11.2 microdeletion syndrome (ORPHA:261183, occasional)
- TCF4: Pitt-Hopkins syndrome (ORPHA:2896, very frequent)
- HLA-B: Giant cell arteritis (ORPHA:397, occasional); Behçet disease (ORPHA:117, occasional)
- RFT1: RFT1-CDG (ORPHA:244310, occasional); RFT1-congenital disorder of glycosylation (OMIM:612015)
- NHLRC1: Lafora disease (ORPHA:501, frequent)
- TRAF7: Meningioma (ORPHA:2495, occasional)
- HNRNPH2 (heterogeneous nuclear ribonucleoprotein H2): intellectual developmental disorder, X-linked, syndromic, Bain type (OMIM:300986, 1/6)
- SLC4A1: Hereditary spherocytosis (ORPHA:822, occasional)
- NDUFB10: Isolated complex I deficiency (ORPHA:2609, very frequent)
- DLL1: neurodevelopmental disorder with nonspecific brain abnormalities and with or without seizures (OMIM:618709, 4/14)
- CHD2: Epilepsy with myoclonic-atonic seizures (ORPHA:1942, occasional)
- COQ4: neonatal encephalomyopathy-cardiomyopathy-respiratory distress syndrome (OMIM:616276, 2/3)
- NUP62: Familial infantile bilateral striatal necrosis (ORPHA:225154, frequent)
- PTRH2: neurologic, endocrine, and pancreatic disease, multisystem, infantile-onset 1 (OMIM:616263, 2/2); Infantile multisystem neurologic-endocrine-pancreatic disease (ORPHA:456312, very frequent)
- SYNJ1: Non-specific early-onset epileptic encephalopathy (ORPHA:442835, occasional)
- HSD17B4: Perrault syndrome 1 (OMIM:233400, 1/2)
- YME1L1: optic atrophy 11 (OMIM:617302, 3/4)
- GABRA2: Non-specific early-onset epileptic encephalopathy (ORPHA:442835, occasional)
- ABCB7: X-linked sideroblastic anemia and spinocerebellar ataxia (ORPHA:2802, very frequent); X-linked sideroblastic anemia with ataxia (OMIM:301310, 3/3)
- ATXN8OS: Spinocerebellar ataxia type 8 (ORPHA:98760, frequent)
- SORD (sorbitol dehydrogenase): Juvenile amyotrophic lateral sclerosis (ORPHA:300605, occasional)
- HEPACAM: megalencephalic leukoencephalopathy with subcortical cysts 2A (OMIM:613925, 7/10); Megalencephalic leukoencephalopathy with subcortical cysts (ORPHA:2478, frequent); megalencephalic leukoencephalopathy with subcortical cysts 1 (OMIM:604004)
- RFC2: Williams syndrome (ORPHA:904, very frequent)
- TBC1D23: pontocerebellar hypoplasia, type 11 (OMIM:617695)
- MBD5: intellectual developmental disorder, autosomal dominant 1 (OMIM:156200, 2/2); 2q23.1 microdeletion syndrome (ORPHA:228402, frequent)
- MT-CO3: Leber hereditary optic neuropathy (ORPHA:104, occasional); Leber hereditary optic neuropathy (OMIM:535000); MELAS (ORPHA:550, frequent)
- SLC1A2 (solute carrier family 1 member 2): Non-specific early-onset epileptic encephalopathy (ORPHA:442835, occasional)
- DHDDS (dehydrodolichyl diphosphate synthase subunit): developmental delay and seizures with or without movement abnormalities (OMIM:617836, 4/8); Non-specific early-onset epileptic encephalopathy (ORPHA:442835, occasional)
- KCNC2: Non-specific early-onset epileptic encephalopathy (ORPHA:442835, occasional); developmental and epileptic encephalopathy 103 (OMIM:619913, 2/8)
- SEL1L: progressive ataxia absent speech neurodevelopmental disorder with poor growth and dysmorphic facies (OMIM:621067, 2/2)
- SLC13A3: leukoencephalopathy, acute reversible, with increased urinary alpha-ketoglutarate (OMIM:618384, 2/2)
- PIGW (phosphatidylinositol glycan anchor biosynthesis class W): Hyperphosphatasia-intellectual disability syndrome (ORPHA:247262, occasional)
- ELOVL5: spinocerebellar ataxia type 38 (OMIM:615957, 9/9)
- MTRFR: Combined oxidative phosphorylation defect type 7 (ORPHA:254930, occasional); combined oxidative phosphorylation defect type 7 (OMIM:613559, 11/13)
- OPA1: Behr syndrome (OMIM:210000, 6/6); Autosomal dominant optic atrophy plus syndrome (ORPHA:1215, occasional); Autosomal dominant optic atrophy, classic form (ORPHA:98673, occasional); 2 more
- ATP6V1A: Non-specific early-onset epileptic encephalopathy (ORPHA:442835, occasional)
- B4GALNT1 (beta-1,4-N-acetyl-galactosaminyltransferase 1): hereditary spastic paraplegia 26 (OMIM:609195)
- NDUFAF4: Isolated complex I deficiency (ORPHA:2609, very frequent)
- STAT4: Behçet disease (ORPHA:117, occasional)
- NPHP3: Senior-Loken syndrome (ORPHA:3156, occasional)
- ERCC8: Cockayne syndrome type 1 (OMIM:216400); Cockayne syndrome type 1 (ORPHA:90321, frequent); Cockayne syndrome type 2 (ORPHA:90322, frequent)
- COX6B1: mitochondrial complex IV deficiency, nuclear type 1 (OMIM:220110, 2/2)
- PIGK: neurodevelopmental disorder with hypotonia and cerebellar atrophy, with or without seizures (OMIM:618879, 5/12)
- SARDH: Sarcosinemia (ORPHA:3129, occasional)

Genes in whose patients this phenotype was looked for and not seen (23):
- ABHD16A (abhydrolase domain containing 16A, phospholipase): spastic paraplegia 86, autosomal recessive (OMIM:619735, 0/4)
- AMFR (autocrine motility factor receptor): spastic paraplegia 89, autosomal recessive (OMIM:620379, 0/19)
- AP4M1 (adaptor related protein complex 4 subunit mu 1): hereditary spastic paraplegia 50 (OMIM:612936, 0/5)
- BRCA1 (BRCA1 DNA repair associated): Fanconi anemia, complementation group S (OMIM:617883, 0/1)
- CACHD1 (cache domain containing 1): Davis-Wells syndrome (OMIM:621566, 0/4)
- DAP3 (death associated protein 3): Perrault syndrome 7 (OMIM:621101, 0/1)
- DARS2 : Charcot-Marie-tooth disease axonal type 2LL (OMIM:621485, 0/1)
- ELFN1 : Dursun-Ozgul neurodevelopmental syndrome (OMIM:621344, 0/6)
- EMILIN1 (elastin microfibril interfacer 1): arterial tortuosity-bone fragility syndrome (OMIM:620908, 0/6)
- EPG5 (ectopic P-granules 5 autophagy tethering factor): neurodevelopmental disorder with parkinsonism or other movement abnormalities (OMIM:621506, 0/7)
- GTPBP2 : Jaberi-Elahi syndrome (OMIM:617988, 0/6)
- KCNJ16 (potassium inwardly rectifying channel subfamily J member 16): hypokalemic tubulopathy and deafness (OMIM:619406, 0/8)
- KIF1A : hereditary spastic paraplegia 30B (OMIM:620607, 0/1)
- LGI1 : developmental and epileptic encephalopathy 121 (OMIM:621475, 0/5)
- MDGA2 : developmental and epileptic encephalopathy 122 (OMIM:621608, 0/1)
- MFSD2A (MFSD2 lysolipid transporter A, lysophospholipid): microcephaly 15, primary, autosomal recessive (OMIM:616486, 0/3)
- NBN (nibrin): Nijmegen breakage syndrome (OMIM:251260, 0/1)
- PDCD6IP (programmed cell death 6 interacting protein): microcephaly 29, primary, autosomal recessive (OMIM:620047, 0/2)
- PPP2R5C : Houge-Janssens syndrome 4 (OMIM:621185, 0/1)
- REEP2 (receptor accessory protein 2): hereditary spastic paraplegia 72 (OMIM:615625, 0/14)
- SCO2 : myopia 6 (OMIM:608908, 0/6)
- SEL1L : neurodevelopmental disorder with hypotonia, poor growth, dysmorphic facies, and agammaglobulinemia (OMIM:621068, 0/4)
- WWOX : developmental and epileptic encephalopathy, 28 (OMIM:616211, 0/6)

Further genes annotated to more specific terms (186):
DCPS, GLS, PRDM13, GTF2H5, RFXANK, DEAF1, ATXN1, PPP1R15B, PDGFRB, MPZ, MAG, MSL2, SLC30A9, POLR1A, PDYN, CASK, MTPAP, SLC25A22, GTPBP2, TARS1, TBC1D2B, RUSC2, DNAJC6, MAB21L1, TRAPPC6B,
GRM7, CLCN2, CACNA1E, ANO10, SPART, PDP1, EIF2S3, XPR1, CAV1, CYP7B1, NAA80, GPAA1, EEF2, PPP2R1A, CTSA, GRIN1, NF1, KCTD7, PRKCG, FAT2, SLC5A6, AASS, SCYL1, DOHH, SFXN4,
FGF14, MPLKIP, PRKN, GABRA1, JAM2, PODXL, ADSL, RNF113A, AP1S2, CDKL5, KCNQ2, GRIN2A, PRX, LMNB2, TANC2, HERC1, ELFN1, LNPK, SLC25A15, ARID1B, SPG7, DNAJC3, LRP4, LIG3, LAMP2,
SHMT2, PNPLA8, IQSEC1, KIF1C, SLC44A1, GNAO1, XRCC1, CERS1, EIF2AK2, BAIAP2, DBR1, TPR, BCL11A, TRIO, RNU12, TRA2B, JKAMP, KCNC3, SRPX2, SLC30A10, PTBP1, RFX5, ASPNAT, PDE8B, NSUN2,
NAA20, IVD, ERMARD, ACBD5, EEFSEC, IFRD1, TBK1, UBAP1, ATXN10, COG5, SPG21, ABCA2, NFIX, FEM1B, PAK1, FERRY3, CIITA, WDR26, GTF2E2, MOCS3, GDAP2, VPS51, NGLY1, PMP22, LARS2,
APOE, TTBK2, SH3TC2, WASHC5, KLC4, DOCK3, ZIC4, PPP2R5C, TMEM163, LGI1, GRIA2, HPDL, ERBB3, TECPR2, THG1L, SMC5, MT-TE, PRDX3, BRAT1, LAGE3, ALDH18A1, CUL4B, RNF170, VAMP1, SMC1A,
ZIC1, ARX, VCP, CHMP1A, TTI1, DEGS1, MMADHC, RTN2, MAST1, ZFPM2, SLC20A2, NTNG1, CLCN4, PIGQ, CARS1, ADGRG1, ZFHX3, PLD3, SIK1, PPP1R21, TMEM106B, ATP6AP2, PIGP, SMARCA2, NEUROD2,
DKK1, RNU6ATAC, NDUFA13, CXCR4, CHAMP1, TM2D3, RAB11B, KDM5B, PCDH19, HARS1, ATP6V0A2
